Organism: Bos taurus
Source: Gene Ontology annotations
Aspect: cellular component
Evidence codes: IEA electronic annotation

Genes annotated directly (3):
- CRELD1 (cysteine rich with EGF like domains 1): located in, IEA
- FRAS1 (Fraser extracellular matrix complex subunit 1): located in, IEA
- NELL1 (neural EGFL like 1): located in, IEA

Further genes annotated to more specific terms (13):
LAMA1, LAMA2, LAMA3, LAMA4, LAMA5, LAMB1, LAMB2, LAMB3, LAMB4, LAMC1, LAMC2, LAMC3, MEGF9

GO term: non-collagenous component of basement membrane
The non-collagenous compartment of the solid phase in basement membrane ECM, including glycoproteins like laminins or nidogens.
Identifier: GO:0140144
Parent terms: is a external encapsulating structure; part of solid phase of basement membrane
Child terms with annotated genes: laminin network (13)
